Organism: Homo sapiens
Source: TISSUES (Jensen lab), knowledge channel; confidence from 1 to 5
Aspect: BrendaTissueOBO

Genes annotated directly (1):
- EEF1B2 (eukaryotic translation elongation factor 1 beta 2): confidence 4, UniProtKB-RC

Term: immature ovarian follicle
Primary ovarian follicles: immature ovarian follicles, each comprising an immature ovum and the specialized epithelial cells (follicle cells) that surround it.
Identifier: BTO:0000410
Parent terms: is a ovarian follicle
Child terms with annotated genes: granulosa cell (1)
